Organism: Homo sapiens
Source: HGNC gene groups

Members (13):
- CDH11 (cadherin 11)
- CDH9 (cadherin 9)
- CDH24 (cadherin 24)
- CDH22 (cadherin 22)
- CDH5 (cadherin 5)
- CDH7 (cadherin 7)
- CDH8 (cadherin 8)
- CDH19 (cadherin 19)
- CDH6 (cadherin 6)
- CDH10 (cadherin 10)
- CDH20 (cadherin 20)
- CDH18 (cadherin 18)
- CDH12 (cadherin 12)

Gene group: Type II classical cadherins (CDH)
Classical cadherins have an ectodomain comprising at least five consecutive cadherin repeats, a single transmembrane domain and a cytoplasmic domain containing two conserved motifs for binding to catenins. Type II classical cadherins differ from type I classical cadherins because they lack an HAV motif in the first extracellular repeat.   References: PMID:16564015, PMID:28268172.
Identifier: HGNC group 1186
Parent terms: subgroup of Major cadherins (CDH)
